embryonal cancer
Homo sapiens, Harmonizome dataset DISEASES Text-mining Gene-Disease Association Evidence Scores

A germ cell cancer that is associated with an embryo. (Human Disease Ontology, DOID_688)

Set type: disease
Association: gene-disease associations from automated text-mining of biomedical literature
Measurement: association by text-mining

Genes (611):
SMARCB1, AFP, NANOG, FGF4, SOX2, FUT4, POU5F1, HOXD4, NR6A1, ASCL1, RARS1, SOX17, PHC1, NDN, NES, GATA4, HOXB1, RBP2, MDK, ALPG, GDF3, CRABP2, ALPP, ALPL, CRABP1,
FN1, NFIA, NFIB, POU5F1B, UTF1, ZFP42, CLDN6, PODXL, DPPA4, FGF1, IGF2, NID1, RARG, CRIPTO, BMP4, FOS, NFIC, NFIX, MYOD1, MNX1, APRT, EMB, NBPF12, SP1, RARB,
MORN1, SURF2, NDUFC1, TP53, FRAT2, NIFK, HOXA1, PLG, HOXA5, VCL, JUN, LATS1, DND1, CBX5, POU3F2, ENO2, NR2F1, BMP2, WT1, NEUROD2, ETV4, CCT6A, NRIP1, SMARCA4, H3-7,
HOXB2, H3-3A, H3-3B, GLB1, B4GALT6, ACTL6B, NR5A2, CEND1, TGFB2, SURF4, PYROXD1, RXRA, ZNF503, ACVR2A, STK17A, CBX3, CYP26A1, GFAP, WNT3A, GATA6, TESK1, RBM26, DPPA5, DNMT3B, SCMH1,
HOXB5, ZNF699, RABGGTB, MEOX1, TONSL, TAMALIN, NEDD1, PRTG, HOXC5, EPS8L2, RXRB, MED7, CTNNA2, RBP1, WNT6, SALL4, CCND2, KRT8, NEUROD1, SYP, RAB36, TCF3, STRA6, SOX3, PGK1,
DES, DPPA3, LGALS7, RSPH14, TSKS, ELP2, TAF1A, DNMT3L, LCOR, NBPF15, PTPRA, MYOG, AP2A1, TAF1C, CDH1, UACA, CD302, IRF2, FZD6, IRF1, BDP1, MTF2, LGALS4, NBPF9, MB,
KLF10, ZNF195, FOXM1, INHA, LAMA1, YY1, DMRT1, TBP, MECOM, HOXC4, SOX15, CREB1, ETV6, ACVR1B, NTRK3, WNT2B, FST, HLA-B, HOXB6, ZP3, SALL2, PHLDA3, TGFB1, CLSTN3, LGALS1,
RBPJ, SRC, NR5A1, ZHX1, JDP2, PTN, RARA, PAX3, HNF4A, SMARCC1, NODAL, NR2F6, NFYA, NEUROG1, MAZ, WNT1, ZSCAN4, FGFR4, FBXW10, HECW1, NR2F2, TH, PINX1, MGAT1, PAGR1,
HOXB3, CD34, HSF2, AKTIP, CDKN1A, SPANXA2, SPANXA1, PBX2, KRT18, WNT11, B3GAT1, PIGH, MEF2C, TFAP2A, CCT8, FOXA1, FGF2, ADAM23, H3-5, PAX6, PBX3, DSP, DAB2, TSPYL1, USP44,
CDX1, LONP1, FZD5, CDKN1B, CD9, REM1, ZFHX4, SSBP3, MYBBP1A, GTF3A, ACTB, ST3GAL6, NF1, FGF9, GPC3, EGR1, HOXA4, NR2C1, UQCRB, RAB39B, ASCL2, NGF, HLA-A, LALBA, DPPA2,
ID2, DUSP7, MEF2D, DPYSL4, SLC43A1, CLEC10A, MSI1, TNFRSF8, PCGF1, EPHB1, MGAT5, PAPSS1, ITPKA, FGFR1, CYP26C1, TBX5, ACTG1, P2RX2, NSUN5, RASGEF1A, TF, H2AC20, H2AC18, H2AC19, CDKN1C,
MAPK4, THY1, GJA1, NLRP7, ADAM11, NR1D2, GAGE12G, EWSR1, SOX14, ID3, MSX1, EHD2, CD99, JUND, CDH2, SMARCA2, LAMP1, TRIM32, EGFR, KRT7, POLR3G, RPS13, CSH1, MYF5, MLLT11,
GPR87, EOMES, HRAS, OTX2, PIK3IP1, PDS5B, SNORA29, SESN1, GPI, CSH2, FGF16, KMT5C, DDX17, MYC, ACHE, GTF2B, MAP1B, ADAM28, HNRNPU, ARID3A, GP2, CER1, ELF3, ZNF202, ACTL6A,
CREG1, TLE3, PTPN11, CCT3, TEK, CCND1, PIGC, CDK4, NFKB2, PTPRC, CHAT, SHMT1, GSTA3, PTPN12, GSTA2, GSTA4, QRSL1, RNASEH2A, APAF1, CASP3, PTPRD, GSTA1, MAP2, KMT5B, BCR,
HPRT1, ELAVL2, ISX, SRY, HOXB4, HDAC9, CNTF, FZD7, ETS2, DTL, RASIP1, SHH, CDK2, PSG9, HDAC1, KRAS, ID1, HNF1B, ITPKB, CAND1, JUNB, CCT5, CDC42, CHKA, GMNN,
FGF8, INS, KDM3A, PTH, GAGE12F, PLAT, MCL1, TJP3, JADE1, BAG1, NOTCH1, NEFM, TEAD4, MC1R, FGFR3, TEAD1, STAT3, MT1M, BLCAP, GBX2, HOXD1, UBE2B, CR1, H1-10, SOX21,
TJP2, BMP7, PDLIM4, PEBP4, WWP2, CLEC3A, H1-0, PFKP, RNF112, TAL2, PAGE5, SOX1, NOP2, CLEC2B, STK17B, SYNPO2, HDAC3, GRB7, YARS2, DDX3Y, BNIP2, MSC, KLF4, TAF8, FGFR2,
FYN, MARCKSL1, TTC12, B2M, APC2, PBX1, IGF1, ELP3, IPO7, MT1H, TNFSF8, WNT8A, PPP1R10, RNF4, NME4, ZFP57, DNM3, EYA2, ST8SIA4, UTY, CDC34, CCND3, SART3, SSX2B, STRA8,
SEBOX, TGFBR2, PTPRS, ACVR1, FLI1, SP3, TSPYL2, CLDN7, CCT4, SOX9, VEZF1, GNAZ, NACC1, LPO, CDK6, EFNB1, UPK3A, CALCA, RIN1, BSG, CSGALNACT1, GAS2, AZU1, HOXA2, EPB41L3,
MDM2, RPL3, KRT19, PDGFA, MYCN, FRAT1, MAP1A, MAGED1, HSP90AA1, AKT1, SYN1, HELLS, NKX2-5, CBX7, HOXB9, RPS15, LRP2, ANXA4, RACGAP1, HNF1A, SETDB1, WAC, LMNA, USF2, ASH2L,
ZKSCAN7, LECT2, MEIS2, PRSS50, FZD4, RXRG, CCNB1, SFRP4, PTCH1, GPRC5A, CD164, SFRP1, TTR, GLI1, PRKACA, TFAP2C, HES3, PXT1, PA2G4, NOG, SLC32A1, TRIM28, FUT1, NDUFA9, THRA,
FGF17, THBD, FURIN, DRAM1, ALPI, DNMT1, H1-5, DNMT3A, KHSRP, ODC1, NONO, OCLN, APP, ANG, HMGB3, FZD10, SNRNP200, PRG1, CUL4B, HES5, TGFB3, CYP26B1, CERT1, CALB2, UBC,
NCAM1, MKI67, PCNA, FGF7, SFRP2, OPRM1, RNASE1, MAD2L1P1, YBX3, H1-1, RPS27A, DAAM1, KRT20, PLAU, SERPINB8, DAD1, DICER1, SFN, CYP27A1, LARGE1, PML, PIDD1, LCK, ARSA, KRT14,
NKX2-1, CTNNB1, HLA-C, MPO, FTL, FTH1, LGALS3, MMP9, CD38, PLK3, MT1X, IER3, SRPRA, GALP, BMPR1A, HLA-G, RB1CC1, ZP2, OGN, RBBP9, FGF6, ACVR2B, FDXR, FOXQ1, ETS1,
NPS, CNMD, LIN9, MEIS1, PALS1, CYFIP1, KAT2B, AHRR, UBE2L3, TTK, ESRRG
